# RPE1-ss6

Organism: Homo sapiens
Source: Enrichr library DepMap CRISPR GeneDependency CellLines 2023
Set type: genes whose CRISPR knockout reduces the fitness of a cancer cell line
Resource: https://depmap.org/

Genes (276):
ADH5, ADRM1, AKIRIN1, ARHGAP11A, ARHGEF7, ARMC5, ARPC2, ARTN, ATRX, ATXN10, ATXN7L3, AXL, BCAR1, BECN1, BET1, BLTP2, BMPR1A, BRAP, BRAT1, BRD2, BRK1, BTBD3, C18ORF21, C1D, C3orf38,
CA5A, CASC3, CCDC137, CCDC93, CCNI, CD2BP2, CDC50A, CDH2, CDS2, CEP85, CERS2, CIT, CMC1, CNOT2, COIL, CPSF7, CRK, CRYGD, CSDE1, CTDNEP1, CXXC1, DDX1, DDX31, DICER1, DIDO1,
DNAJA1, DNAJB6, DNAJC19, DRAP1, DROSHA, DUXA, DYRK1A, EAF1, EHMT2, EIF5B, ELMO2, ELOA, ELOF1, ESCO2, FAAP100, FAM25A, FAM50A, FANCI, FBLIM1, FERMT2, FGFR1OP2, FLCN, FOSL1, FOXK1, GMNN,
GNB1, GNB2, GNL1, GOLGA6D, GOLGA8R, GOLT1B, GON4L, GPR137, H2AC7, H3-3B, H3-4, HAPSTR1, HCFC1R1, HECTD1, HNRNPA1, HNRNPA2B1, ICE2, ID3, ILK, INTS14, INTS15, IPO5, ITGA5, ITGAV, ITGB5,
IWS1, KCNJ9, KCTD10, KIF18B, KIFBP, KMT2A, KMT2B, KMT2D, KRAS, KRTAP10-1, KRTAP9-6, LAMTOR4, LENG1, LEO1, LIN37, LLPH, LMNA, LPAR1, LRRC37A2, LSM12, MAPRE1, MBNL1, MBTPS2, MCF2, MDM2,
MDM4, MED10, MED7, MEN1, METTL15, MGAT1, MORF4L1, MPRIP, MRTFA, MSL1, MT1HL1, MT2A, MXRA7, MZT2A, NACA2, NAF1, NASP, NCKAP1, NCOA5, NDE1, NFRKB, NFYA, NKAPD1, NSUN5, NUP35,
NUP58, NUTM2A, OGA, OR1E2, OR2L5, OR4C46, OTUD5, PAK2, PCNP, PCNX3, PDCD5, PDCL, PDCL3, PHF12, PIK3CB, PIK3R4, PINX1, PKN2, POLR1G, POLR3D, POM121, PPP1CC, PPP2R5C, PRB2, PRCC,
PRDM10, PSME3, PTK2, PTPN1, PTTG1, PXN, RAB6A, RABL2A, RAF1, RANBP3, RAPGEF1, RBM12B, RBM33, RBSN, RFC1, RGPD4, RHOG, RICTOR, RNF25, RPP25L, RPS27L, RRAGC, RRP36, RSRC2, RTRAF,
SAFB, SAMD4B, SAP130, SCG5, SEC62, SEPSECS, SERF2, SFTA2, SHLD2, SHOC2, SLC25A28, SLC25A5, SLC35A2, SLC39A10, SLMAP, SLTM, SMAD4, SMIM3, SNRNP48, SOWAHC, SPECC1L, SPMAP1, SPTSSA, SREK1, SRRM2,
SRSF9, STK11, TAF13, TAF1D, TAF3, TAF4, TBL1XR1, TCERG1, TEAD1, TEAD3, THAP5, TIPARP, TLN1, TMEM167A, TNPO1, TOR2A, TOX4, TRIO, TSEN34, TSLIG2, TSLIG3B, TTC14, TUBD1, UBA6, UBALD1,
UBAP2L, UBB, UBE2S, UBE2V1, UBE2Z, USE1, USP18, UTP14A, UVRAG, VCL, VCPIP1, VPS16, VPS52, VPS53, VPS54, WDR73, WDR89, WWTR1, YAP1, ZBTB7A, ZFR, ZMYND8, ZNF593, ZNF638, ZNF91,
ZRANB2
